Panel: Congenital nystagmus
Species: Homo sapiens
Database: PanelApp Australia gene panels (green: diagnostic grade; amber: borderline; red: low evidence)
Description: This panel contains genes associated with isolated or syndromic nystagmus presenting in infancy or early childhood.
Parent terms: is a Ophthalmological disorders

Genes on the panel (84):
- RDH5 (retinol dehydrogenase 5): red, (both monoallelic and biallelic; Fundus albipunctatus, MIM# 136880) PMID:15790919 PMID:14718298
- PAX6 (paired box 6): green, (monoallelic; Anterior segment dysgenesis 5, multiple subtypes 604229; Optic nerve hypoplasia 165550 AD) PMID:15629294 PMID:9931324
- ITM2B (integral membrane protein 2B): red, (monoallelic; Retinal dystrophy with inner retinal dysfunction and ganglion cell abnormalities MIM#616079) PMID:24026677
- OCA2 (OCA2 melanosomal transmembrane protein): green, (biallelic; Albinism, brown oculocutaneous, MIM# 203200; Albinism, oculocutaneous, type II, MIM# 203200) PMID:32741191 PMID:20301410
- GPR143 (G protein-coupled receptor 143): green, (x-linked; GPR143-related foveal hypoplasia MONDO:0700230; congenital nystagmus 6, MIM# 300814) PMID:21541274 PMID:26061757
- MLPH (melanophilin): red, (biallelic; Griscelli syndrome, type 3, MIM# 609227)
- GNAT2 (G protein subunit alpha transducin 2): green, (biallelic; Achromatopsia 4 MIM#613856) PMID:32203983 PMID:17251445
- ATF6 (activating transcription factor 6): green, (biallelic; Achromatopsia 7 MIM#616517) PMID:26029869 PMID:26063662
- PDE6C (phosphodiesterase 6C): green, (biallelic; Cone dystrophy 4, MIM# 613093; Achromatopsia-5) PMID:19615668 PMID:30080950
- KCNJ13 (potassium inwardly rectifying channel subfamily J member 13): green, (biallelic; Leber congenital amaurosis 16 MIM#614186) PMID:27203561 PMID:25475713
- MTSS2 (MTSS I-BAR domain containing 2): green, (monoallelic; Intellectual developmental disorder with ocular anomalies and distinctive facial features	MIM#620086) PMID:39890443
- TYR (tyrosinase): green, (biallelic; Albinism, oculocutaneous, type IA, MIM# 203100; Albinism, oculocutaneous, type IB, MIM# 606952)
- DGUOK (deoxyguanosine kinase): red, (biallelic; Mitochondrial DNA depletion syndrome 3 (hepatocerebral type), MIM# 251880) PMID:12210798 PMID:12205643
- RD3 (RD3 regulator of GUCY2D): green, (biallelic; Leber congenital amaurosis 12 MIM#610612) PMID:23308101 PMID:22531706
- ROBO1 (roundabout guidance receptor 1): red, (biallelic; nystagmus, congenital, autosomal recessive, MONDO:0009762) PMID:35348658
- LRMDA (leucine rich melanocyte differentiation associated): green, (biallelic; Albinism, oculocutaneous, type VII, MIM# 615179; MONDO:0014070) PMID:23395477
- RDH12 (retinol dehydrogenase 12): green, (biallelic; Leber congenital amaurosis 13, MIM# 612712) PMID:16269441 PMID:15322982
- SACS (sacsin molecular chaperone): green, (biallelic; Spastic ataxia, Charlevoix-Saguenay type, MIM# 270550)
- TYRP1 (tyrosinase related protein 1): green, (biallelic; Albinism, oculocutaneous, type III, MIM# 203290; MONDO:0008747) PMID:9345097
- HPS3 (HPS3 biogenesis of lysosomal organelles complex 2 subunit 1): green, (biallelic; Hermansky-Pudlak syndrome 3, MIM# 614072; MONDO:0013555) PMID:11455388 PMID:31880485
- CNGA3 (cyclic nucleotide gated channel subunit alpha 3): green, (biallelic; Achromatopsia 2 MIM#216900) PMID:9662398 PMID:17265047
- CEP290 (centrosomal protein 290): green, (biallelic; Leber congenital amaurosis 10, MIM# 611755) PMID:16909394 PMID:17554762
- GRID2 (glutamate ionotropic receptor delta type subunit 2): green, (biallelic; Spinocerebellar ataxia, autosomal recessive 18 MIM#616204) PMID:32622959
- CNGB3 (cyclic nucleotide gated channel subunit beta 3): green, (biallelic; Achromatopsia 3 MIM#262300) PMID:17265047
- DTNBP1 (dystrobrevin binding protein 1): green, (biallelic; Hermansky-Pudlak syndrome 7, MIM# 614076; MONDO:0013559) PMID:12923531 PMID:23364359
- LYST (lysosomal trafficking regulator): green, (biallelic; Chediak-Higashi syndrome, MIM# 214500) PMID:20301751 PMID:9215679
- SLC38A8 (solute carrier family 38 member 8): green, (biallelic; Foveal hypoplasia 2, with or without optic nerve misrouting and/or anterior segment dysgenesis, MIM# 609218; MONDO:0012216) PMID:32744312 PMID:24045842
- CACNA1A (calcium voltage-gated channel subunit alpha1 A): green, (monoallelic; Developemental and epileptic encephalopathy 42, MIM# 617106; Episodic ataxia, type 2, MIM# 108500) PMID:19182766
- HPS6 (HPS6 biogenesis of lysosomal organelles complex 2 subunit 3): green, (biallelic; Hermansky-Pudlak syndrome 6, MIM# 614075; MONDO:0013558) PMID:12548288 PMID:17041891
- ROM1 (retinal outer segment membrane protein 1): red, (other; Retinitis pigmentosa 7, digenic form, MIM#	608133) PMID:8202715 PMID:32716032
- RGS9 (regulator of G protein signaling 9): red, (biallelic; Bradyopsia MIM#608415) PMID:10676965 PMID:29107794
- CRX (cone-rod homeobox): green, (both monoallelic and biallelic; Leber congenital amaurosis 7, MIM# 613829) PMID:12208271 PMID:9931337
- GRM6 (glutamate metabotropic receptor 6): green, (biallelic; Night blindness, congenital stationary (complete), 1B, autosomal recessive, 257270) PMID:22008250
- RIMS2 (regulating synaptic membrane exocytosis 2): green, (biallelic; Cone-rod synaptic disorder syndrome, congenital nonprogressive, MIM# 618970) PMID:32470375
- RPGRIP1 (RPGR interacting protein 1): green, (biallelic; Leber congenital amaurosis 6, MIM#	613826; congenital nystagmus) PMID:23505306
- GNAT1 (G protein subunit alpha transducin 1): red, (both monoallelic and biallelic; Night blindness, congenital stationary, autosomal dominant 3, IM# 610444; Night blindness, congenital stationary, type 1G, MIM# 616389)
- USP45 (ubiquitin specific peptidase 45): green, (biallelic; Leber congenital amaurosis; retinal dystrophy) PMID:30573563
- LRIT3 (leucine rich repeat, Ig-like and transmembrane domains 3): red, (biallelic; Night blindness, congenital stationary (complete), 1F, autosomal recessive, 615058) PMID:23246293 PMID:27428514
- LRAT (lecithin retinol acyltransferase): amber, (biallelic; Leber congenital amaurosis 14, MIM#613341) PMID:18055821 PMID:11381255
- IMPDH1 (inosine monophosphate dehydrogenase 1): amber, (monoallelic; Leber congenital amaurosis 11, MIM#613837) PMID:16384941
- RHO (rhodopsin): red, (both monoallelic and biallelic; Night blindness, congenital stationary, autosomal dominant 1, MIM#	610445; Retinitis pigmentosa 4, autosomal dominant or recessive, MIM#	613731) PMID:18487375 PMID:27812022
- RPE65 (retinoid isomerohydrolase RPE65): green, (biallelic; Leber congenital amaurosis 2, 204100) PMID:12960219 PMID:14962443
- MYO5A (myosin VA): amber, (biallelic; Griscelli syndrome, type 1, MIM# 214450) PMID:32275080 PMID:33981514
- LAMA1 (laminin subunit alpha 1): green, (biallelic; Poretti-Boltshauser syndrome, OMIM:615960) PMID:29167897 PMID:28283601
- GNB3 (G protein subunit beta 3): red, (biallelic; Night blindness, congenital stationary, type 1H, MIM# 617024) PMID:27063057 PMID:17065478
- HPS5 (HPS5 biogenesis of lysosomal organelles complex 2 subunit 2): green, (biallelic; Hermansky-Pudlak syndrome 5 (MIM#614074)) PMID:12548288 PMID:18182080
- DCT (dopachrome tautomerase): green, (biallelic; Oculocutaneous albinism, type VIII, MIM# 619165) PMID:33100333
- AIPL1 (AIP like 1 HSP90 co-chaperone): green, (biallelic; Leber congenital amaurosis 4, MIM# 604393) PMID:10615133
- TRPM1 (transient receptor potential cation channel subfamily M member 1): green, (biallelic; Night blindness, congenital stationary (complete), 1C, autosomal recessive, 613216) PMID:19878917 PMID:19896113
- HPS4 (HPS4 biogenesis of lysosomal organelles complex 3 subunit 2): green, (biallelic; Hermansky-Pudlak syndrome 4, MIM# 614073; MONDO:0013556) PMID:11836498 PMID:15108212
- GDF6 (growth differentiation factor 6): red, (both monoallelic and biallelic; Leber congenital amaurosis 17, MIM# 615360) PMID:23307924
- BLOC1S6 (biogenesis of lysosomal organelles complex 1 subunit 6): green, (biallelic; Hermansky-Pudlak syndrome 9, MIM# 614171) PMID:32245340 PMID:33543539
- GRK1 (G protein-coupled receptor kinase 1): red, (biallelic; Oguchi disease-2, 613411)
- SAG (S-antigen visual arrestin): red, (biallelic; Oguchi disease-1, MIM# 258100) PMID:7670478 PMID:9565049
- HPS1 (HPS1 biogenesis of lysosomal organelles complex 3 subunit 1): green, (biallelic; Hermansky-Pudlak syndrome 1, MIM# 203300; MONDO:0008748) PMID:9705234 PMID:10971344
- SLC24A1 (solute carrier family 24 member 1): red, (biallelic; Night blindness, congenital stationary (complete), 1D, autosomal recessive, 613830)
- MANBA (mannosidase beta): amber, (monoallelic; Nystagmus, autosomal dominant) PMID:30552791 PMID:25741867
- BLOC1S3 (biogenesis of lysosomal organelles complex 1 subunit 3): green, (biallelic; Hermansky-Pudlak syndrome 8, OMIM:614077, MONDO:0013560) PMID:16385460 PMID:32687635
- AP3B1 (adaptor related protein complex 3 subunit beta 1): green, (biallelic; Hermansky-Pudlak syndrome 2, MIM# 608233; MONDO:0011997) PMID:10024875 PMID:11809908
- FRMD7 (FERM domain containing 7): green, (x-linked; Nystagmus 1, congenital, X-linked, MIM# 310700; Nystagmus, infantile periodic alternating, X-linked, MIM# 310700) PMID:17013395 PMID:17397053
- PDE6B (phosphodiesterase 6B): red, (monoallelic; Night blindness, congenital stationary, autosomal dominant 2, 163500; Retinitis pigmentosa) PMID:17044014 PMID:24760071
- NMNAT1 (nicotinamide nucleotide adenylyltransferase 1): green, (biallelic; Leber congenital amaurosis 9 MIM#608553; Spondyloepiphyseal dysplasia, sensorineural hearing loss, intellectual developmental disorder, and Leber congenital ama) PMID:30004997 PMID:33668384
- PDE6H (phosphodiesterase 6H): green, (biallelic; Achromatopsia 6 MIM#610024) PMID:22901948
- CABP4 (calcium binding protein 4): green, (biallelic; Cone-rod synaptic disorder, congenital nonprogressive, MIM# 610427) PMID:16960802 PMID:19074807
- SLC45A2 (solute carrier family 45 member 2): green, (biallelic; Albinism, oculocutaneous, type IV, MIM# 606574; MONDO:0011683) PMID:11574907 PMID:14722913
- MITF (melanocyte inducing transcription factor): red, (monoallelic; Tietz albinism-deafness syndrome 103500)
- PRPH2 (peripherin 2): green, (biallelic; Leber congenital amaurosis 18 MIM#608133) PMID:23847139 PMID:33712029
- CASK (calcium/calmodulin dependent serine protein kinase): green, (x-linked; Mental retardation, with or without nystagmus, MIM# 300422) PMID:19377476
- GNAI3 (G protein subunit alpha i3): red, (monoallelic; Ocular albinism) PMID:27607449
- NYX (nyctalopin): green, (x-linked; Night blindness, congenital stationary (complete), 1A, X-linked, 310500) PMID:11062471 PMID:11062472
- BLOC1S5 (biogenesis of lysosomal organelles complex 1 subunit 5): green, (biallelic; Hermansky-Pudlak syndrome, MONDO:0019312) PMID:32565547
- GPR179 (G protein-coupled receptor 179): green, (biallelic; Night blindness, congenital stationary (complete), 1E, autosomal recessive, 614565) PMID:22325361
- SETX (senataxin): green, (biallelic; Spinocerebellar ataxia, autosomal recessive, with axonal neuropathy 2, MIM# 606002)
- RGS9BP (regulator of G protein signaling 9 binding protein): red, (biallelic; Bradyopsia MIM#608415) PMID:19818506 PMID:14702087
- CRB1 (crumbs cell polarity complex component 1): green, (biallelic; Leber congenital amaurosis 8, MIM# 613835) PMID:11231775 PMID:11389483
- AP3D1 (adaptor related protein complex 3 subunit delta 1): green, (biallelic; Hermansky-Pudlak syndrome 10, MIM# 617050; Oculocutaneous albinism) PMID:26744459 PMID:9697856
- DOHH (deoxyhypusine hydroxylase): green, (biallelic; Neurodevelopmental disorder with microcephaly, cerebral atrophy, and visual impairment, MIM# 620066)
- TULP1 (TUB like protein 1): green, (biallelic; Leber congenital amaurosis 15, MIM# 613843) PMID:15024725 PMID:17962469
- SLC24A5 (solute carrier family 24 member 5): green, (biallelic; Albinism, oculocutaneous, type VI, MIM# 113750) PMID:23364476 PMID:23985994
- RAB27A (RAB27A, member RAS oncogene family): red, (biallelic; Griscelli syndrome, type 2 607624 AR)
- AHR (aryl hydrocarbon receptor): amber, (biallelic; Foveal hypoplasia 3, MIM#	620958) PMID:28851966 PMID:31009037
- CACNA1F (calcium voltage-gated channel subunit alpha1 F): green, (x-linked; Aland Island eye disease, MIM# 300600; Cone-rod dystrophy, X-linked, 3, MIM# 300476) PMID:17525176 PMID:16505158
- GUCY2D (guanylate cyclase 2D, retinal): green, (biallelic; Leber congenital amaurosis 1, MIM# 204000) PMID:8944027 PMID:16505055
- SPATA7 (spermatogenesis associated 7): green, (biallelic; Leber congenital amaurosis 3, MIM# 604232) PMID:19268277 PMID:21310915
